Relations of Saccharomyces cerevisiae EHD3 in curated interaction databases, through Pathway Commons

EHD3 interacts with MRP1 (IntAct/BioGRID) [PMID 11805826, 16429126]; MRPS16 (IntAct/BioGRID) [PMID 16429126]; MRPS17 (IntAct/BioGRID) [PMID 11805826, 16429126]; MRPS28 (IntAct/BioGRID) [PMID 11805826, 16429126]; MRPS35 (IntAct) [PMID 16429126]; MRPS5 (IntAct/BioGRID) [PMID 11805826, 16429126]; MRPS9 (IntAct/BioGRID) [PMID 11805826, 16429126]; PEX14 (IntAct/BioGRID) [PMID 18719252]; PSD2 (IntAct) [PMID 16429126]; PUS7 (IntAct) [PMID 16429126]; SSA1 (IntAct) [PMID 19536198]; SSA2 (IntAct) [PMID 16429126, 19536198]; TAN1 (IntAct) [PMID 16429126]; TCP1 (IntAct) [PMID 19536198]; UTP20 (IntAct) [PMID 16429126].
EHD3 is in a complex with MRP1 (IntAct) [PMID 14681455, 25609543, 28154081]; MRPS12 (IntAct) [PMID 14681455, 25609543, 28154081]; MRPS16 (IntAct) [PMID 14681455, 25609543, 28154081]; MRPS17 (IntAct) [PMID 14681455, 25609543, 28154081]; MRPS28 (IntAct) [PMID 14681455, 25609543, 28154081]; MRPS35 (IntAct) [PMID 14681455, 25609543, 28154081]; MRPS5 (IntAct) [PMID 14681455, 25609543, 28154081]; MRPS9 (IntAct) [PMID 14681455, 25609543, 28154081].